Organism: Homo sapiens
Source: miEAA, miRBase Seed family mature

microRNAs (1):
hsa-miR-3975

microRNA set: GAGGCUA
